Organism: Homo sapiens
Source: Harmonizome dataset DisGeNET Gene-Phenotype Associations
Set type: phenotype
Association: gene-phenotype associations curated from genetic association studies
Measurement: genetic association by data aggregation from genome-wide association and other genetic association studies

Genes (9):
- HTR1A (5-hydroxytryptamine receptor 1A)
- SCN8A (sodium voltage-gated channel alpha subunit 8)
- CYP2D6 (cytochrome P450 family 2 subfamily D member 6 (gene/pseudogene))
- CHRM4 (cholinergic receptor muscarinic 4)
- ATP7A (ATPase copper transporting alpha)
- ACHE (acetylcholinesterase (Yt blood group))
- TRH (thyrotropin releasing hormone)
- ADORA2A (adenosine A2a receptor)
- ADRB2 (adrenoceptor beta 2)

Set: Intermittent Tremor
Link: https://www.disgenet.org/browser/0/1/0/C0234372
